Organism: Homo sapiens
Source: Harmonizome dataset WikiPathways Pathways 2024
Set type: pathway
Association: protein-pathway associations from curated pathways
Measurement: association by literature curation

Genes (15):
- ABL1 (ABL proto-oncogene 1, non-receptor tyrosine kinase)
- ATM (ATM serine/threonine kinase)
- CCND1 (cyclin D1)
- CCND3 (cyclin D3)
- CCNE1 (cyclin E1)
- CDC25A (cell division cycle 25A)
- CDK6 (cyclin dependent kinase 6)
- CDKN1A (cyclin dependent kinase inhibitor 1A)
- CDKN1B (cyclin dependent kinase inhibitor 1B)
- CREB1 (cAMP responsive element binding protein 1)
- E2F1 (E2F transcription factor 1)
- H2AX (H2A.X variant histone)
- MYC (MYC proto-oncogene, bHLH transcription factor)
- RAD52 (RAD52 DNA repair protein)
- TP53 (tumor protein p53)

Gene set: miRNAs involved in DNA damage response
Link: https://www.wikipathways.org/pathways/WP1545.html
